Organism: Mus musculus
Source: Gene Ontology annotations
Aspect: molecular function
Evidence codes: IBA biological aspect of ancestor; IEA electronic annotation; ISO sequence orthology; ISS sequence or structural similarity

Genes annotated directly (2):
- Mthfs (5, 10-methenyltetrahydrofolate synthetase): enables, IEA; ISS; IBA; ISO
- Mthfsl (5, 10-methenyltetrahydrofolate synthetase-like): enables, IEA; IBA; ISO

GO term: 5-formyltetrahydrofolate cyclo-ligase activity
Catalysis of the reaction: 5-formyltetrahydrofolate + ATP = 5,10-methenyltetrahydrofolate + ADP + H+ + phosphate.
Identifier: GO:0030272
Parent terms: is a cyclo-ligase activity
